CALML5 (Homo sapiens): relations recorded in curated interaction databases

CALML5 interacts with ACE2 (BioGRID) [PMID 36057605]; ACTA2 (BioGRID) [PMID 24981860]; AGPAT1 (BioGRID) [PMID 33961781]; ALDH2 (IntAct/BioGRID) [PMID 26186194, 28514442, 33961781]; ANXA2 (BioGRID) [PMID 24981860]; ARAF (IntAct/BioGRID) [PMID 31980649]; ARMC12 (BioGRID) [PMID 30026490]; ASCC1 (IntAct/BioGRID) [PMID 26186194, 28514442]; ASF1A (IntAct/BioGRID) [PMID 24981860]; ATP6AP2 (BioGRID) [PMID 33961781]; BIRC3 (BioGRID) [PMID 30948266]; BLMH (BioGRID) [PMID 24981860]; BPHL (BioGRID) [PMID 33961781]; C18orf21 (BioGRID) [PMID 33961781]; C1orf35 (BioGRID) [PMID 33961781]; CABIN1 (BioGRID) [PMID 24981860]; CACUL1 (BioGRID) [PMID 33961781]; CAPZA2 (BioGRID) [PMID 33961781]; CASP14 (BioGRID) [PMID 24981860]; CCNC (BioGRID) [PMID 33961781]; CCNYL1 (IntAct/BioGRID) [PMID 28514442]; CCR1 (BioGRID) [PMID 33961781]; CD81 (IntAct) [PMID 26212323]; CDAN1 (BioGRID) [PMID 24981860]; CDC42 (BioGRID) [PMID 31478661].
CALML5 interacts with CDC42EP4 (BioGRID) [PMID 33961781]; CDIN1 (BioGRID) [PMID 24981860]; CDK15 (IntAct/BioGRID) [PMID 28514442, 33961781]; CEP192 (IntAct) [PMID 35709258]; CERS3 (BioGRID) [PMID 33961781]; CFAP298 (IntAct/BioGRID) [PMID 26186194, 28514442]; CFDP1 (IntAct/BioGRID) [PMID 24981860]; CFTR (IntAct) [PMID 26618866, 29924966]; CHMP4C (BioGRID) [PMID 31586073]; COPS5 (IntAct/BioGRID) [PMID 21145461]; CSTA (BioGRID) [PMID 24981860]; CTSD (BioGRID) [PMID 24981860]; CYLD (BioGRID) [PMID 27591049]; DDX19B (IntAct/BioGRID) [PMID 26186194, 28514442]; DDX39B (BioGRID) [PMID 32989256]; DPPA4 (BioGRID) [PMID 33961781]; DSP (BioGRID) [PMID 24981860]; DYRK4 (IntAct/BioGRID) [PMID 28514442]; FABP5 (BioGRID) [PMID 24981860]; FANCD2 (BioGRID) [PMID 31180492]; FBXW11 (BioGRID) [PMID 16934469]; FCF1 (IntAct/BioGRID) [PMID 28514442, 33961781]; FHIP2B (IntAct) [PMID 34882091]; FIBIN (BioGRID) [PMID 33961781]; FNDC5 (BioGRID) [PMID 33961781].
CALML5 interacts with FOS (BioGRID) [PMID 33961781]; FOXO1 (BioGRID) [PMID 36964488]; FRMD1 (IntAct/BioGRID) [PMID 28514442]; FSTL1 (BioGRID) [PMID 33961781]; FTH1 (IntAct/BioGRID) [PMID 28514442]; FUNDC2 (BioGRID) [PMID 33961781]; G3BP1 (BioGRID) [PMID 24981860, 26777405]; GAB1 (IntAct/BioGRID) [PMID 31980649]; GABARAPL1 (IntAct) [PMID 20562859]; GCH1 (BioGRID) [PMID 19294699]; GDF5 (IntAct/BioGRID) [PMID 28514442, 33961781]; GFER (BioGRID) [PMID 33961781]; GOT1 (BioGRID) [PMID 33961781]; GPR18 (IntAct/BioGRID) [PMID 26186194, 28514442, 33961781]; GUCY1A1 (BioGRID) [PMID 33961781]; HCN1 (BioGRID) [PMID 33961781]; HEXIM1 (BioGRID) [PMID 29845934]; HIRA (BioGRID) [PMID 24981860]; HNRNPA1 (BioGRID) [PMID 25324306]; IFI44L (IntAct/BioGRID) [PMID 30833792]; IQUB (BioGRID) [PMID 33961781]; ITGA9 (IntAct/BioGRID) [PMID 28514442, 33961781]; ITLN2 (BioGRID) [PMID 33961781]; IVL (BioGRID) [PMID 24981860]; JADE1 (IntAct/BioGRID) [PMID 24981860].
CALML5 interacts with JUP (BioGRID) [PMID 24981860]; KAT7 (BioGRID) [PMID 24981860]; KATNIP (IntAct) [PMID 26714646]; KHDC4 (IntAct/BioGRID) [PMID 28514442, 33961781]; KIR3DS1 (IntAct/BioGRID) [PMID 26186194, 28514442, 33961781]; KLHL11 (BioGRID) [PMID 33961781]; LGALS7 (BioGRID) [PMID 24981860]; LGALS7B (BioGRID) [PMID 24981860]; LOXL2 (BioGRID) [PMID 31409639]; LRRK2 (IntAct) [PMID 24725412]; LRRN3 (IntAct/BioGRID) [PMID 28514442, 33961781]; LUCAT1 (BioGRID) [PMID 30690837]; MAGED1 (IntAct/BioGRID) [PMID 17353931]; MAPK6 (IntAct/BioGRID) [PMID 26972000]; MAPT (IntAct) [PMID 26402096, 35063084]; MBNL1 (BioGRID) [PMID 33961781]; MCM2 (BioGRID) [PMID 25963833]; MCM5 (BioGRID) [PMID 25963833]; MICALL2 (BioGRID) [PMID 36307841]; MS4A6E (BioGRID) [PMID 33961781]; MSH2 (IntAct/BioGRID) [PMID 34591612]; MYC (BioGRID) [PMID 36424410]; NAA40 (BioGRID) [PMID 33916271]; NCBP2 (IntAct) [PMID 32960270]; NEDD4 (IntAct/BioGRID) [PMID 24981860].
CALML5 interacts with NEK2 (BioGRID) [PMID 29863498]; NF2 (BioGRID) [PMID 26549023]; NINL (BioGRID) [PMID 26485645]; NLRP7 (BioGRID) [PMID 33838681]; NR3C1 (BioGRID) [PMID 31182584]; NRSN1 (BioGRID) [PMID 33961781]; OASL (IntAct/BioGRID) [PMID 30833792]; OR13C3 (BioGRID) [PMID 33961781]; OR2A4 (BioGRID) [PMID 33961781]; OR2C1 (BioGRID) [PMID 24981860]; P2RX6 (BioGRID) [PMID 33961781]; PBRM1 (BioGRID) [PMID 16934469]; PCP4 (BioGRID) [PMID 33961781]; PDE4DIP (IntAct/BioGRID) [PMID 28514442]; PHAF1 (IntAct/BioGRID) [PMID 26186194, 28514442]; PHF11 (BioGRID) [PMID 33961781]; PIGT (BioGRID) [PMID 33961781]; PINK1 (BioGRID) [PMID 31300519, 33961781]; PLD5 (BioGRID) [PMID 33961781]; PLK1 (BioGRID) [PMID 16934469]; POC5 (IntAct/BioGRID) [PMID 28514442, 30845169, 33961781]; PODXL (BioGRID) [PMID 30407695]; POF1B (BioGRID) [PMID 24981860]; PPP2R2B (BioGRID) [PMID 33961781]; PPP4C (IntAct) [PMID 17353931].
CALML5 interacts with PRNP (BioGRID) [PMID 36543142]; PRRT2 (BioGRID) [PMID 26186194]; PTDSS1 (BioGRID) [PMID 33961781]; RAD21 (BioGRID) [PMID 22145905]; RBM24 (IntAct/BioGRID) [PMID 26186194, 28514442, 33961781]; RC3H2 (BioGRID) [PMID 30209976]; RHBDD1 (BioGRID) [PMID 33961781]; RIPPLY3 (BioGRID) [PMID 33961781]; RNF113A (BioGRID) [PMID 35819319]; RNF115 (BioGRID) [PMID 33961781]; RNF144A (BioGRID) [PMID 29212245]; RNF31 (BioGRID) [PMID 27545878]; RNF4 (BioGRID) [PMID 29180619]; RNF8 (BioGRID) [PMID 35831895]; RNLS (IntAct) [PMID 30456273]; RYK (IntAct/BioGRID) [PMID 35384245]; S100A14 (BioGRID) [PMID 24981860]; S100A9 (BioGRID) [PMID 24981860]; SARAF (BioGRID) [PMID 33961781]; SCGB1D1 (BioGRID) [PMID 33961781]; SEC22B (BioGRID) [PMID 33961781]; SERPINB12 (BioGRID) [PMID 24981860]; SERPINB3 (BioGRID) [PMID 24981860]; SERPINB5 (BioGRID) [PMID 24981860]; SFMBT1 (IntAct/BioGRID) [PMID 24981860].
CALML5 interacts with SFN (BioGRID) [PMID 24981860]; SINHCAF (IntAct/BioGRID) [PMID 28514442, 33961781]; SLC25A6 (BioGRID) [PMID 33961781]; SLC37A4 (BioGRID) [PMID 33961781]; SLX4 (IntAct) [PMID 19596235]; SMC3 (BioGRID) [PMID 31010829]; SOX4 (IntAct/BioGRID) [PMID 35140242]; SPRR1B (BioGRID) [PMID 24981860]; SSBP2 (BioGRID) [PMID 33961781]; SSUH2 (BioGRID) [PMID 33961781]; ST6GALNAC6 (BioGRID) [PMID 33961781]; STAG2 (BioGRID) [PMID 31010829]; STK4 (IntAct) [PMID 23386615]; STX17 (BioGRID) [PMID 33961781]; TAF15 (BioGRID) [PMID 29884807]; TBC1D22B (IntAct/BioGRID) [PMID 28514442, 33961781]; TET2 (BioGRID) [PMID 29735542]; TGM3 (HPRD) [PMID 10777582]; TLK2 (BioGRID) [PMID 24981860]; TMPRSS4 (BioGRID) [PMID 34709727]; TNFRSF19 (IntAct/BioGRID) [PMID 28514442, 33961781]; TNIP1 (BioGRID) [PMID 36898370]; TNIP2 (BioGRID) [PMID 27609421]; TP53 (BioGRID) [PMID 32807901]; TREX2 (BioGRID) [PMID 33961781].
CALML5 interacts with TRIM25 (BioGRID) [PMID 29117863]; TRIM44 (BioGRID) [PMID 30922374]; TRPC4AP (BioGRID) [PMID 37689310]; UBAC2 (BioGRID) [PMID 33961781]; UBN1 (BioGRID) [PMID 24981860]; UBN2 (BioGRID) [PMID 24981860]; UGT1A10 (IntAct/BioGRID) [PMID 26186194, 28514442, 33961781]; UPK1A (BioGRID) [PMID 33961781]; USF2 (IntAct) [PMID 17353931]; USP1 (IntAct/BioGRID) [PMID 19615732]; VCL (BIND) [PMID 15163412]; WEE2-AS1 (BioGRID) [PMID 36123327]; YJU2 (IntAct/BioGRID) [PMID 26186194, 28514442]; YWHAQ (IntAct/BioGRID) [PMID 17353931]; ZC3H18 (BioGRID) [PMID 29298432]; ZC3HC1 (BioGRID) [PMID 33961781]; ZDHHC19 (BioGRID) [PMID 33961781]; ZNF598 (BioGRID) [PMID 28685749]; ZRANB1 (BioGRID) [PMID 35944360]; ZSCAN20 (IntAct/BioGRID) [PMID 26186194, 28514442, 33961781].